VEGF and VEGFR signaling network
Mus musculus, NCI-Nature Pathway Interaction Database, Enrichment Map gene sets

Note: members projected from human orthologs

Genes (10):
- Flt1 (FMS-like tyrosine kinase 1)
- Flt4 (FMS-like tyrosine kinase 4)
- Kdr (kinase insert domain protein receptor)
- Nrp1 (neuropilin 1)
- Nrp2 (neuropilin 2)
- Pgf (placental growth factor)
- Vegfa (vascular endothelial growth factor A)
- Vegfb (vascular endothelial growth factor B)
- Vegfc (vascular endothelial growth factor C)
- Vegfd (vascular endothelial growth factor D)
